Gene list: heme binding (GO:0020037)
Organism: Danio rerio
Source: FishEnrichr library GO Molecular Function 2018
Set type: genes annotated to a Gene Ontology molecular function

Genes (90):
- hbae5 (hemoglobin, alpha embryonic 5)
- flvcr1 (FLVCR choline and heme transporter 1)
- pgrmc1 (progesterone receptor membrane component 1)
- cyp2p10 (cytochrome P450, family 2, subfamily P, polypeptide 10)
- sdhda (succinate dehydrogenase complex, subunit D, integral membrane protein a)
- cyp2x6 (cytochrome P450, family 2, subfamily X, polypeptide 6)
- pgrmc2 (progesterone receptor membrane component 2)
- soul2 (heme-binding protein soul2)
- cyp2aa11 (cytochrome P450, family 2, subfamily AA, polypeptide 11)
- ptges2 (prostaglandin E synthase 2)
- tdo2b (tryptophan 2,3-dioxygenase b)
- cadm1b (cell adhesion molecule 1b)
- cyp2ad3 (cytochrome P450, family 2, subfamily AD, polypeptide 3)
- sdhc (succinate dehydrogenase complex, subunit C, integral membrane protein)
- cyp2k6 (cytochrome P450, family 2, subfamily K, polypeptide 6)
- suox (sulfite oxidase)
- cyp2ad2 (cytochrome P450, family 2, subfamily AD, polypeptide 2)
- cat (catalase)
- cyp46a1.1 (cytochrome P450 family 46 subfamily A member 1, tandem duplicate 1)
- hbbe3 (hemoglobin beta embryonic-3)
- cyp2aa4 (cytochrome P450, family 2, subfamily AA, polypeptide 4)
- flvcr2b (FLVCR choline and putative heme transporter 2b)
- hmox2a (heme oxygenase 2a)
- cyp2n13 (cytochrome P450, family 2, subfamily N, polypeptide 13)
- cyp2aa9 (cytochrome P450, family 2, subfamily AA, polypeptide 9)
- hbae1.1 (hemoglobin, alpha embryonic 1.1)
- cyp2p9 (cytochrome P450, family 2, subfamily P, polypeptide 9)
- cyp2x8 (cytochrome P450, family 2, subfamily X, polypeptide 8)
- cyp2x12 (cytochrome P450, family 2, subfamily X, polypeptide 12)
- cygb2 (cytoglobin 2)
- hbaa2 (hemoglobin, alpha adult 2)
- cyp2k19 (cytochrome P450, family 2, subfamily k, polypeptide 19)
- cyp2k22 (cytochrome P450, family 2, subfamily K, polypeptide 22)
- hbba2 (hemoglobin, beta adult 2)
- cyp2k17 (cytochrome P450, family 2, subfamily K, polypeptide17)
- cyp2k21 (cytochrome P450, family 2, subfamily k, polypeptide 21)
- hebp2 (heme binding protein 2)
- cyp8b1.2 (cytochrome P450 family 8 subfamily B member 1, tandem duplicate 2)
- cyp2p6 (cytochrome P450, family 2, subfamily P, polypeptide 6)
- sdhdb (succinate dehydrogenase complex, subunit D, integral membrane protein b)
- hbbe2 (hemoglobin beta embryonic-2)
- nenf (neudesin neurotrophic factor)
- hbae3 (hemoglobin alpha embryonic-3)
- hbaa1 (hemoglobin, alpha adult 1)
- cyp2x10
- soul5l (heme-binding protein soul5, like)
- cyp8b1.3 (cytochrome P450 family 8 subfamily B member 1, tandem duplicate 3)
- tdo2a (tryptophan 2,3-dioxygenase a)
- ba2
- flvcr2a (FLVCR choline and putative heme transporter 2a)
- cyp2aa2 (y cytochrome P450, family 2, subfamily AA, polypeptide 2)
- cyp2v1 (cytochrome P450, family 2, subfamily V, polypeptide 1)
- cyp2k8 (cytochrome P450, family 2, subfamily K, polypeptide 8)
- cyp2aa3 (cytochrome P450, family 2, subfamily AA, polypeptide 3)
- soul4 (heme-binding protein soul4)
- cyp2p8 (cytochrome P450, family 2, subfamily P, polypeptide 8)
- cyp2aa1 (cytochrome P450, family 2, subfamily AA, polypeptide 1)
- hbba1 (hemoglobin, beta adult 1)
- cbsa (cystathionine beta-synthase a)
- cyp2aa8 (cytochrome P450, family 2, subfamily AA, polypeptide 8)
- cyp3c1 (cytochrome P450, family 3, subfamily c, polypeptide 1)
- cyp2aa12 (cytochrome P450, family 2, subfamily AA, polypeptide 12)
- ptgis (prostaglandin I2 (prostacyclin) synthase)
- si:zfos-411a11
- hmox2b (heme oxygenase 2b)
- si:ch211-5k11
- cyp2u1 (cytochrome P450 family 2 subfamily U member 1)
- cyp8b1.1 (cytochrome P450 family 8 subfamily B member 1, tandem duplicate 1)
- cyp2k16 (cytochrome P450, family 2, subfamily K, polypeptide16)
- cyp2j20 (cytochrome P450, family 2, subfamily J, polypeptide 20)
- cyp2aa7 (cytochrome P450, family 2, subfamily AA, polypeptide 7)
- cbsb (cystathionine beta-synthase b)
- soul5 (heme-binding protein soul5)
- soul3 (heme-binding protein soul3)
- cyp2p7 (cytochrome P450, family 2, subfamily P, polypeptide 7)
- hmox1a (heme oxygenase 1a)
- hbae4 (hemoglobin alpha embryonic-4)
- ambp (alpha-1-microglobulin/bikunin precursor)
- cyp2k20 (cytochrome P450, family 2, subfamily k, polypeptide 20)
- cyp2k18 (cytochrome P450, family 2, subfamily K, polypeptide 18)
- cyp2x9 (cytochrome P450, family 2, subfamily X, polypeptide 9)
- cyp2ad6 (cytochrome P450, family 2, subfamily AD, polypeptide 6)
- cyp46a1.5 (cytochrome P450, family 46, subfamily A, polypeptide 1, tandem duplicate 5)
- cyp2y3 (cytochrome P450, family 2, subfamily Y, polypeptide 3)
- cyp2k31 (cytochrome P450, family 2, subfamily k, polypeptide 31)
- cyp2ae1 (cytochrome P450, family 2, subfamily AE, polypeptide 1)
- cyp2x7 (cytochrome P450, family 2, subfamily X, polypeptide 7)
- cygb1 (cytoglobin 1)
- cyb5d2 (cytochrome b5 domain containing 2)
- cyp2r1 (cytochrome P450 family 2 subfamily R member 1)
